Organism: Homo sapiens
Source: Harmonizome dataset HMDB Metabolites of Enzymes
Set type: metabolite
Association: protein-metabolite associations by manual literature curation
Measurement: association by literature curation

Genes (34):
APOA1, APOA4, APOA5, APOB, APOC3, APOE, CD36, CEL, CES1, CETP, CPT1A, CPT1B, CPT2, DGAT1, DGAT2, LIPA, LIPC, LIPE, LIPF, LIPG, LPL, MGLL, MOGAT1, MOGAT2, MOGAT3,
MTTP, P4HB, PLB1, PNLIP, PNLIPRP1, PNLIPRP2, PNPLA3, PNPLA4, SLC27A1

Set: TG(20:3(5Z,8Z,11Z)/18:3(6Z,9Z,12Z)/20:2n6)
Link: http://www.hmdb.ca/metabolites/HMDB51162
